Relations of Homo sapiens EMB in MSigDB transcription factor motif sets, through Pathway Commons

EMB has its expression controlled by FOXO4; MAFG; MEF2A; NFE2L1.